Organism: Homo sapiens
Source: GenCC gene-disease validity submissions

Genes (1):
- TBK1 (TANK binding kinase 1): limited (autosomal dominant, Labcorp Genetics (formerly Invitae)) PMID:22851595 PMID:26513235

Disease: encephalopathy, acute, infection-induced (herpes-specific), susceptibility to, 8
Identifier: MONDO:0054754
